Organism: Macaca mulatta
Source: Gene Ontology annotations
Aspect: biological process
Evidence codes: IEA electronic annotation

Genes annotated directly (1):
- PADI2 (peptidyl arginine deiminase 2): involved in, IEA

Further genes annotated to more specific terms (1):
KLRK1

GO term: negative regulation of lymphocyte chemotaxis
Any process that stops, prevents or reduces the frequency, rate or extent of lymphocyte chemotaxis.
Identifier: GO:1901624
Synonyms: down regulation of lymphocyte chemotaxis; down-regulation of lymphocyte chemotaxis; downregulation of lymphocyte chemotaxis
Parent terms: is a negative regulation of leukocyte chemotaxis; is a regulation of lymphocyte chemotaxis; is a negative regulation of lymphocyte migration
Regulates: negatively regulates lymphocyte chemotaxis
Child terms with annotated genes: negative regulation of natural killer cell chemotaxis (1)
